Organism: Homo sapiens
Source: ChEA3 tissue library, cervix
Content: genes co-expressed with the factor in samples of this tissue

Co-expressed genes (300):
C19orf47, UPK3B, NECAB3, ACOT8, ZNF574, INPP5J, GSTT1, RORC, HOXC6, SNCG, HOXC9, HSPB7, DNMT3B, COG1, DBP, ZNRF3, PPARGC1B, DNAAF8, PANK4, FRAT2, ANKRD23, LRFN1, SLC39A3, RTN4R, DLX3,
MED22, TRABD2A, FOXO6, TFAP2A, CISH, CBX4, TRAIP, KREMEN2, DAGLA, URGCP, PLIN4, TAF6L, RPRM, RP11-342M3.2, HSD17B1, NCKAP5L, KAZALD1, AL034550.1, AMER1, CARS2, PWP2, ZNF646, IL17REL, WNT6, MMP15,
UNK, CBX8, CTXN1, MEIOSIN, MIER2, PRMT7, MGAT5B, HPD, CTAG2, MNX1, S1PR5, CAMTA2, UBE2O, RTN4RL1, SMARCD2, SMUG1, HOXC11, RP11-313M3.1, CD70, CDC42EP1, ANKRD39, ERF, NPTX1, CBFA2T3, CEBPA,
ZNF575, BPIFB4, SUGP1, RDH13, PAGE1, RANBP3, SPOUT1, CLCN2, TSKU, RNF31, PIK3R2, ADAMTSL5, LINGO4, IRX3, KCNJ9, PLPP2, MEPCE, CCDC142, MLXIP, TRIM7, APOBEC2, NKX2-8, CBX2, ICAM5, PEDS1,
RP1-169K13.3, LENEP, ZNF324B, LRRC26, DMPK, CNKSR1, ZGLP1, FAM174C, ARL4D, JDP2, POLRMTP1, NKX2-1, LPCAT4, EFNA2, RP11-80H5.5, ATXN7L2, GSK3A, OTX1, GRK6, C15orf62, SYT7, SYNPO, CSAG4, CPLX1, CXXC1,
CH507-9B2.2, NXPH4, PRSS53, FLAD1, PVRIG2P, DMBX1, GPD1, AKT1S1, MCAT, RHOV, B4GALNT4, AF277315.13, EPS15L1, RTEL1P1, MRPL23, ANKRD9, PAX6, IGHVII-44-2, IGSF8, ACTL10, HEY2, CSNK1D, LRRC45, ZNF296, CCNO,
PHF12, MAU2, DNMT3L, ENTPD2, POR, ROR2, CHCHD10, C1QTNF8, NMRAL1, GEMIN4, SERPINH1, SDF2L1, ZNF335, PITX3, SGCA, CCDC137, DUSP8, DNAJA3, TOP3B, ADM5, TRIM6-TRIM34, RP5-862P8.3, CALY, PRR7, SLC7A5,
GAMT, TUBB8P1, C11orf16, COL9A3, MRPL38, ZNF687, PGP, AC003006.7, CASKIN2, RTN4RL2, SLC35C1, AC009133.22, ACD, CACNB2, KLF18, CCR9, MAGEA12, YJU2, BARX1, TMEM253, TSEN54, TLE3, SPIRE2, GAS2L2, REEP6,
TLX3, CLASRP, HOXC13, CTD-3214H19.4, PRSS56, POLR1A, CYCSP6, POLR3E, B4GALT3, SLC25A22, CELSR2, ZNF398, NEURL1, SOX18, HOXC4, MAPK4, BCL9, RRP1, MIR1199, CD19, QPCTL, DBF4B, SPATA46, ZNF213, ZNF346,
CACNB3, NICOL1, RNASEH2C, AMBRA1, ETV2, CTD-2134P3.2, SMAD6, ANKRD13B, ATP6V0C, N4BP3, HIC2, DIDO1, XYLT2, EPHB4, SLC37A1, TRIM65, BCOR, FAM193B, CTD-3148I10.9, MRTFA, VWA5B2, OGFOD3, TBC1D10B, USP2, SYMPK,
FANCE, PRPF3, DDX11L1, LOXL3, AURKB, ISL2, AC009299.5, CHKB, MOSPD3, TAMM41, AKAP17A, CLDND2, TRIM47, RBM14-RBM4, MLF2, FGD1, ANKS3, CACNG3, CTU1, VPS4A, PAM16, FOXL2, LHX3, ARHGAP39, GJD3,
MTHFSD, ABCF3, SCN4A, CPSF4, C6orf136, ABTB2, RP11-77K12.1, EPOR, ABCC11, TLE2, PRRX2, SELENOO, CSAG1, DRD4, ROGDI, FAM78A, HOXB6, RTL10, MARCHF9, CDK9, LRRC8E, TMEM92, NME4, RARG, MYL11

Transcription factor: ZNF526 (zinc finger protein 526)
